regulation of cardiac muscle cell action potential involved in regulation of contraction
Homo sapiens, Gene Ontology annotations

Any process that modulates the frequency, rate or extent of action potential creation, propagation or termination in a cardiac muscle cell contributing to the regulation of its contraction.

Identifier: GO:0098909
Parent terms: is a regulation of cardiac muscle cell action potential; part of regulation of cardiac muscle cell contraction
Aspect: biological process
Evidence codes: IC inferred by curator; IEA electronic annotation; IMP mutant phenotype; ISS sequence or structural similarity

Genes annotated directly (8):
- AKAP9 (A-kinase anchoring protein 9): involved in, IMP PMID:18093912
- ATP2A2 (ATPase sarcoplasmic/endoplasmic reticulum Ca2+ transporting 2): involved in, ISS
- CAMK2D (calcium/calmodulin dependent protein kinase II delta): involved in, IC PMID:12676813
- CAV1 (caveolin 1): involved in, IMP PMID:18923542
- CAV3 (caveolin 3): involved in, IMP PMID:17060380
- FGF13 (fibroblast growth factor 13): involved in, IEA; ISS (occurs in regular ventricular cardiac myocyte) PMID:21817159
- HCN4 (hyperpolarization activated cyclic nucleotide gated potassium channel 4): involved in, IMP PMID:16407510
- RANGRF (RAN guanine nucleotide release factor): involved in, IMP PMID:21621375
